# Schwann lineage cell, Sciatic nerve

Organism: Mus musculus
Source: CellMarker 2.0
Tissue: Sciatic nerve
Condition: normal

Marker genes (2):
- Ngfr (nerve growth factor receptor (TNFR superfamily, member 16)): experiment (PMID 30503141)
- Sox10 (SRY (sex determining region Y)-box 10): experiment (PMID 30503141)

Papers: Mesenchymal Precursor Cells in Adult Nerves Contribute to Mammalian Tissue Repair and Regeneration. Cell stem cell 2019 (PMID 30503141)
